maintenance of nucleus location (GO:0051658)
Rattus norvegicus, miEAA, GO Annotations indirect mature

microRNAs (6):
rno-miR-138-5p rno-miR-140-5p rno-miR-200a-3p rno-miR-34a-5p rno-miR-93-5p rno-miR-9a-5p
